goodpasture syndrome
Homo sapiens, Harmonizome dataset DISEASES Text-mining Gene-Disease Association Evidence Scores

A hypersensitivity reaction type II disease that is characterized by glomerulonephritis located_in kidney and hemorrhaging located_in lung. (Human Disease Ontology, DOID_9808)

Set type: disease
Association: gene-disease associations from automated text-mining of biomedical literature
Measurement: association by text-mining

Genes (38):
COL4A3, CERT1, COL4A5, MPO, COL4A1, CD79A, PRTN3, FN1, KLK1, IL17A, PLA2R1, KLKB1, CD52, STC1, LMX1B, IL23A, NID1, CFP, CHL1, A1BG, AGXT, H2AC20, H2AC18, H2AC19, IL1RN,
SDC2, RAG1, TRIM21, C3, OAT, ANGPT2, C5AR1, VIM, LCN2, SYK, NPHS1, FBXL20, NELFCD
